cholesterol transfer activity
Homo sapiens, Harmonizome dataset GO Molecular Function Annotations 2025

Link: http://amigo.geneontology.org/amigo/term/GO:0120020
Set type: molecular function
Association: gene-molecular function associations from curated gene annotations
Measurement: association by literature curation

Genes (23):
- NPC2 (NPC intracellular cholesterol transporter 2)
- APOA2 (apolipoprotein A2)
- APOA4 (apolipoprotein A4)
- STARD4 (StAR related lipid transfer domain containing 4)
- APOA5 (apolipoprotein A5)
- ABCG1 (ATP binding cassette subfamily G member 1)
- APOE (apolipoprotein E)
- ABCA1 (ATP binding cassette subfamily A member 1)
- GRAMD1B (GRAM domain containing 1B)
- APOB (apolipoprotein B)
- SYCP2 (synaptonemal complex protein 2)
- PLTP (phospholipid transfer protein)
- APOA1 (apolipoprotein A1)
- ABCG8 (ATP binding cassette subfamily G member 8)
- MTTP (microsomal triglyceride transfer protein)
- GRAMD1C (GRAM domain containing 1C)
- GRAMD1A (GRAM domain containing 1A)
- NPC1 (NPC intracellular cholesterol transporter 1)
- CETP (cholesteryl ester transfer protein)
- ABCG5 (ATP binding cassette subfamily G member 5)
- STARD5 (StAR related lipid transfer domain containing 5)
- TSPO (translocator protein)
- OSBPL2 (oxysterol binding protein like 2)
